# possible

Organism: Homo sapiens
Source: Harmonizome dataset GeneRIF Biological Term Annotations
Set type: biological term
Association: gene-biological term associations from literature-supported statements describing functions of genes
Measurement: association by literature curation

Genes (1661):
NPY2R, CTSD, TOR1A, MIR125B2, EPHX2, TNFAIP6, MIR23A, MYH6, CPB2, LIMK2, TNFRSF10B, RBP4, LGALS1, AFP, AKAP10, SLC1A2, COL8A1, SNTA1, NF2, PLK1, ADAM12, DELEC1, MUTYH, FN1, LIF,
GBA2, SELE, UTS2R, MBD2, EBI3, ESR1, GJA1, SMAD3, ATM, PLA2G4A, ITGAV, RBM5, KCNJ5, UBE2I, IL23A, SREBF2, CES1, PXN, KCNK2, NEDD9, PGR, FYB1, ANXA1, MAOA, PDGFB,
ASGR1, MICA, KRAS, DPYS, ADIPOR1, SUMO4, MC4R, PNPLA3, HABP2, GLRA1, UCN3, BCL3, PDE3B, NFKB1, HLA-DPB1, CADM1, AGER, PPARA, WRN, IL2, IL6, MYH9, MTA1, ELN, FCGR2B,
NCOR1, NF1, CCL2, ADARB1, ABCA4, DTNBP1, IFNG, NOS3, RLBP1, IL1RN, FURIN, SERPINF1, IFNL3, BNIP3, VIPR2, PDGFRB, TERT, MT-ND4, CYP2C19, ADCYAP1R1, DBH, F2, CCNE1, KCNE2, AKR1D1,
IL12A, FERMT3, KRT7, MAP3K5, MET, SDHB, CD38, ARID1A, PRKAB1, CACYBP, SMYD3, LDLR, F11, JAK2, AMH, KCNA3, MITF, TREM2, CYBRD1, TMSB10, SST, HMGA2, FXYD2, EDNRA, GRIN2B,
SOS1, F2RL1, MMP1, GHRL, GPC3, FASLG, PRKDC, HLA-DRB1, HLA-G, NGF, ADRA2A, MAX, FLG, VEGFA, ATXN1, SCAP, MAGEA4, ACAA2, IDO1, PLAGL1, DLL4, HIF1A, XRCC6, ZAP70, FGF4,
MME, TNFSF10, PTPN1, DEXI, MUC5B, CR1, FADD, CXCL13, NFE2L2, MIR196A2, TRAF2, VCP, GHRHR, CSK, PNOC, KISS1, SLC6A3, LRP2, PTGDS, REV1, MYG1, EEF1A1, AICDA, CCN3, AURKA,
SHH, FOXA1, EPHB2, E2F4, UBE3A, ME1, YAP1, DPT, B3GNT1, BRIP1, TFE3, UCHL1, ABCC11, PON2, ADIPOQ, NISCH, SFN, RNF185, SIAH2, KCNQ1, HYAL1, RUNX1, UBTF, FGF21, BDKRB2,
PML, NTN1, LIN28A, FGFR4, MSX1, TAP2, CYP27B1, FRMD3, MIR125B1, GJA5, MEIS1, IL33R, DOK1, F8, SDC1, FST, SIGLEC5, PIK3CA, SYK, METTL17, OSBP2, THBS1, CXCL12, CLCN5, HTR2C,
KRT20, DEPTOR, GUCA1A, ADAMTSL4, NANOS3, GLO1, HSPA1B, MAP3K12, COCH, ADAMTS19, GBA1, POR, PF4, CDC42BPA, UCN, APOC2, GMNN, INSIG2, WT1, OSMR, CFTR, HSPA4, SLITRK1, NUCLEOLIN, MLEC,
SDHC, MYC, GZMH, CSF1, EPAS1, ACACA, WASL, SIX3, MBP, SERPINE1, PNP, CETP, ERCC6, SPART, USH2A, PLCB1, METAP2, TDP1, ITSN2, H3-4, NR2C1, SIAH1, TMEM8B, ATG16L1, PLA2G7,
NOTCH1, RGS2, HSPB2, HAS2, ALDH1A1, OPRM1, GNAI1, XAF1, ALDH2, HUS1, OLFM2, RUVBL1, TF, RAB1B, APCS, EIF5A, FGF7, CAMP, CPE, HEY2, SCO2, GHR, APBA2, PLA2G6, TFAP2B,
LEPR, TNC, SELENON, SCN2A, COL18A1, KANK1, SPI1, ACTA2, CCL20, RUVBL2, PRAF2, CD1A, GOPC, CDKN2A, HAMP, IFNA2, QSOX1, CLASP2, OAS2, P2RX7, JAML, GTF2IRD2, MAOB, CAPN1, PROC,
SNRNP70, CD40, NCS1, SPTB, AQP2, APEX1, BRAF, PLD1, SCN5A, ADCY1, COMT, ALOX5AP, CYP3A5, UTS2, IRS2, DAOA, GNAI2, CCND1, ANKH, BAIAP2, TYRO3, NPY1R, SNAI1, RUNX2, FYN,
CD101, TNXB, G2E3, TGFB3, TAAR1, ERBB4, ADH1B, TCF21, POU2F3, SDHA, SOAT1, TBC1D4, WNT5B, EPHA2, MIR100, CRYGD, TGIF1, SLA, TTR, DHX9, HRAS, ANGPTL3, GABBR1, F3, TPO,
EP300, KLK10, GJB2, GABRA2, SDHD, H2AX, BPIFA1, CAV2, CCL4, TBX5, PSEN1, MIR146A, SIRT1, CTSB, HIF3A, TIRAP, NRP1, G6PC3, CXCL8, ECD, OAS3, HSD3B2, PDX1, CD14, PTX3,
PROKR2, ENAM, MCPH1, APOE, RDX, ALOX15, IL17RA, HTR2A, LNPEP, RASSF1, CNTN2, BMP7, LEP, TNFRSF6B, NRG1, ACP1, ANKK1, DLG1, HDLC3, IL6ST, CDA, TNFRSF11B, PEBP1, VDAC1, ATPAF2,
PKD2, NRDC, RBMY1A1, BCL2L12, IDE, MYO5C, KLF13, PVR, HLA-DRA, TNFRSF11A, TUSC2, PROK2, STX1A, LGALS9, PLD2, SUCNR1, HLA-A, PMVK, NECTIN2, TLR9, ABCC5, SQSTM1, HPGD, MXD1, MIR143,
SFRP1, TWIST1, RARB, NDRG2, KIF5B, STAT3, ARPC5, KNG1, CD86, FABP5, LPIN1, PAX8, CDH2, SLC44A1, RAF1, SORL1, GRIN2A, MMP3, HLA-DOB, PAEP, UCN2, FGB, NLGN1, PSMB8, SOX2,
CD22, FGF5, NUAK2, FCGR3A, GAS1, PTK2B, NOD2, WWOX, POLR2E, SLC44A2, NR1I3, LTA, RCN1, GRB2, CHRM2, IGES, TP53BP2, PPIA, HSPD1, CD8A, CACNB2, DGCR8, FERMT2, FERMT1, SMARCA1,
BRI3, GH1, EIF2S1, DPH3, MSH2, SLC18A2, MECP2, TRPC1, PROCR, CD69, CALD1, CDK4, NTSR1, MICB, MIR195, PINK1, NOS1AP, IGF1R, OCRL, PLAU, NTRK3, TRPM8, CLDN1, LGALS7, MTOR,
KLK14, APOD, GABARAPL2, POT1, OR11H7, PEMT, EDN1, LGALS3, CIITA, TCERG1, GAD1, CLDN3, MAP4, CLEC16A, PRDM9, IL1A, IL15, TAC3, VHL, SLC5A4, GPRASP3, ABCG8, IKZF3, DMBT1, G0S2,
CLDN14, YY1, GSTP1, MCL1, IL22, NR2F2, NRXN1, LAT, NKAIN2, VCAM1, PROS1, GAL, COL1A1, MAT2B, CAT, FOXP1, RYR2, PLCE1, MPDZ, TNFSF13, IFI16, APLP1, LTBP4, ACP3, GAST,
LCT, LOXL1, TPSAB1, F10, GZMB, SULT1A1, ALDH1A2, UPF1, FMR1, NEIL1, POGLUT1, CSF2RA, JUN, CPT2, MIP, GDNF, CENPU, GSTO2, DCT, HPSE, MIR155HG, MYOC, XPO1, ADM, CD4,
CFB, ITGAX, MTR, CNTF, DCX, F7, NAT2, UXT, DSCAM, SPTBN2, GAB2, CXCL1, MIR223, ALOX12, KCNK3, FCAR, TFPI, UPK1B, ITPR3, YTHDF2, MIR149, ADAM18, GRM1, FOXF1, CYBB,
CYTL1, FGFR2, SHBG, CDH5, TNMD, CACNA1F, LRP6, CASP7, ADRB1, IL1B, FASN, ITGA9, RBBP9, ORM1, MGMT, STX11, COX10, CYBA, PRDX5, CDK2, TTN, RRM2, ENC1, POLR3B, ITIH2,
ADGRG3, PPARG, CACNA1A, NLRP5, TGFBR1, NPFF, NECTIN1, MIR141, BCHE, IGF1, RDH10, TAP1, FGFR3, DNMT3L, ANGPT2, RAB3A, KCNA5, SLC6A8, SOD1, HNMT, AQP4, SKI, SPDYA, MYCN, HSPE1,
EPO, SLC16A10, ABCA7, CTSE, PFDN2, RBL2, GPR119, VIM, SSTR1, NHLRC1, IGFBP7, ATP7B, CCN2, PHF21A, MTNR1A, SHPRH, VEGFB, ADIPOR2, TPH2, CD59, BRCA2, RASSF3, PLAUR, TNFSF8, EDNRB,
MAG, GSTA1, DGAT2, AMBN, RET, HTRA1, TNFRSF1A, NGLY1, RELN, SLC16A11, RNLS, HSPB1, DHDH, PRNP, EPHA1, NPAS2, CYP17A1, RHOA, DPP6, XRCC3, MCIDAS, SPA17, GCH1, PHOX2B, CD40LG,
MCAM, GPRASP1, PTGS1, DYT7, NR5A1, MCM2, TNFRSF4, CSNK2A1, NAMPT, CDKN1C, SOCS1, KL, TAL1, PLAAT1, CCR9, SIGMAR1, CDH3, RGS5, SERPINB1, BBC3, MAGEC1, TAC1, PTPRD, SPAG9, RAB8A,
SFRP2, BRMS1, CAPN5, ECT2, EGF, MT1A, CYP3A4, SIRT3, TXNIP, TAFAZZIN, CENPA, SLC5A2, DEFB1, MAPT, LGI1, PTEN, FGF2, NCOA3, FLT1, CSF3, EBAG9, BAG6, IRS1, SLC22A4, EHF,
FCN2, IGFBP1, EPHX1, FOXO3, NQO1, ABCG5, PPP1R13L, TRPA1, NBN, TES, CLDN5, CDX2, SMO, HMOX1, ARL6IP1, SYVN1, EGR2, PDE5A, TACR2, BCL2, IL10, MPO, HFE, SEMA3A, PTPN6,
KCND3, MTHFR, CLDN4, KIT, NEK2, TCF7L2, MMP20, AZIN2, ITGA2, POU5F1, CD63, AVPR1A, F5, CCNA1, TNNT2, PTPN22, PCK2, PAPPA, EN2, APOBEC3G, SGK1, MACROD2, CCL3, SLC38A1, MERTK,
MAD2L1BP, MCTS1, CEACAM1, FXYD5, IDH2, MTX1, AGO2, DICER1, RB1, KRT18, NDEL1, NME1, UBAP1, NSD2, GALT, CD46, PDCD4, AK2, ERBB2, KEAP1, KCNJ1, SLC6A9, SLC12A3, PLCD1, LDOC1,
SLC11A2, HLA-B, CD163, DNASE1, ADRB2, GLP1R, NSF, GRN, XIAP, MYO7A, RAC1, AMHR2, ANXA2, PRPF31, TRPC6, CP, TGFB1, HNRNPK, CD44, PAX4, ACHE, RIPK1, SPTA1, WNT4, MELTF,
DPY19L2, OTC, CBFA2T2, HAVCR2, OPTN, HSP90AB1, PTGER3, PLXNB1, GDF15, TP53, KDR, ACKR3, OLR1, ST6GAL1, ADAMTS13, TOP2A, LRRTM1, CCR2, BAP1, MTRR, GRB7, CCM2, HLA-DQB1, FOXP2, NRAS,
PAX6, SLC2A14, NES, CLEC7A, EZH2, AOC3, WNK1, TNFRSF1B, NT5E, PAM16, TMC8, MST1R, ABAT, DPP4, E2F1, SAA@, NPPC, JAG1, SCARB1, CTNNB1, ICAM1, TPT1, NAT1, SFTPB, RAD51,
ADA, GUCY1B1, ASMT, CNGB3, TLR2, CXADR, TNFRSF8, SELP, HMGB1, RORA, ABCD1, CHD1, TERC, STOML2, TEK, POLB, CD47, BMP15, AGT, PROZ, PRDM2, PCNA, PTPN11, PADI2, IPMK,
CEBPB, NAGLU, GLS, IL13, CUL1, CDC42, FTO, MAPK10, CHEK2, TNFSF11, CALCRL, SLC40A1, CD274, ERCC2, CRBN, RPAP3, CHI3L1, HRH4, ABCG2, MGP, CCL5, PKD1L2, CRH, HMCN1, S100A4,
TNF, CRYAB, GABBR2, PROM1, GPX3, TSPO, HSP90AA1, SNAP23, HP, AMER1, POLR2F, GRM7, FOXP3, ACD, NUBPL, B4GALT1, KRT5, SRC, GABARAP, PLSCR1, BSG, PEG3, CTNNBIP1, LYNX1, GALK1,
BIRC5, NR0B1, GABRG1, CAV1, CCR1, NTRK2, YWHAE, NOTCH4, CHFR, KCNK9, DAG1, SEPTIN8, PIN1, TFR2, ILK, ANXA5, SETX, ANXA7, ENG, IL6R, EIF2AK1, NR5A2, PABPC1P2, RHCE, DRD2,
TAAR6, KIF11, ALDH3A1, L3MBTL1, ITGB2, SMARCB1, NEUROD1, SP1, NEWENTRY, POLG, IER3, HSD3B1, SERPINA1, KRT75, GPC5, ACE, SGTA, IRF1, DGAT1, CTSG, RHO, F2R, CCR4, MLH1, APOC3,
SCO1, SSTR2, DYNLT1, HGF, DDX5, WDR72, PARP1, MIR122, MIR499A, CLEC11A, PAX5, ALB, TLR3, SPINK9, GNG2, S100A12, UGT2B17, MIR10B, CYP1A2, RELA, HSD11B1, TARDBP, LRP1, SEMA3C, DKC1,
IL12B, TOM1L2, BIRC7, IGH, NR1I2, IL23R, TGFBI, ZYX, CACNA1C, NKX3-1, IL24, FSCN1, GC, APP, DLGAP2, RNASE3, SPINK1, ITGA3, ADRM1, PANK2, GRM5, CARTPT, NR4A1, CRHR1, MIR155,
ADD1, IL21, LMNA, CNR1, FGA, TRPC3, SLBP, ACVRL1, ADRA1A, APOB, TAC4, CYP2B6, KCNN3, HIP1R, PTPN14, TACR1, TNFSF18, MT2A, SERPINH1, MAP3K7, GNAS, IGF2, UGT2B15, HJV, MMP7,
IRS4, FIZ1, SRPK1, CASR, IL17A, CTCFL, ELOC, HJURP, GCLC, IGFBP3, TBK1, ITGB1, FAS, SDHAF2, GCKR, CLOCK, AXL, HLA-DOA, CEP55, ADM2, IQGAP1, PTK2, SLC2A3, MAZ, BIN1,
AKT1, COX15, ARNT2, DVL2, TLR4, LTBP1, THRA, AURKB, IGFALS, ALOX5, CDH17, SLC75A1, CTSZ, MIR200A, ARF1, HSPA5, DSPP, SERPINB13, FHL1, MBL3P, CYB5R4, TAF1, HTR1A, SCNN1B, YBX1,
DRD3, KIR2DL2, APPL1, ITGB3, SLC7A5, NPY, GNAI3, GLI2, ABCC2, DHFR, DRD1, NEU2, SLC19A2, PRKN, ACAT2, MIR326, PDLIM7, SMAD2, DNAJC5B, MGAT5, MIR21, TPMT, RAD23B, AGTR2, CD209,
EEF1D, SORCS1, UTF1, SATB1, XRCC1, UGCG, CASP3, AIMP1, ANGPT1, ADGRE5, TPM1, CXCL3, SLC22A8, TGFA, CXXC5, AGTR1, LCA5, F13A1, AHR, GSTT1, MDM2, MMP2, MARVELD2, NCAM1, SMAD1,
RUMY1, OPA1, TMEM132D, PSENEN, HOXA9, NCF4, AAAS, EXT1, PRKCB, C4A, BCAR1, SEPTIN4, FBXL4, FFAR4, SLC25A43, VDR, EGLN1, BMX, SEL1L, FBN1, NOTCH3, TRPV1, MT-CO2, CHIT1, PRAME,
FPR2, NPHS2, QKI, RAD1, LCN2, MIR874, ADAM28, UGT1A, NOTCH2, OGN, MKI67, SREBF1, THPO, ITGA2B, KCNK10, ERCC1, PIGK, KITLG, TSHR, DKK1, SNCAIP, SFTPD, ITGA5, RIMS1, FKBP6,
AIFM1, BRCA1, FABP7, ABCC6, ADGRG6, CREBBP, GHRH, DDHD1, TBCE, DNMT3B, SCGB1A1, FOXC2, GSTK1, GAS6, TK2, SOD2, KIR3DL1, EGFR, SLC6A4, GABRB2, NR4A2, OGG1, NEFH, HOXD3, MIR128-1,
RDM1, FBLIM1, MAPK1, NR1D1, CD36, FBXW7, AREG, DDAH2, SCG3, LPA, CBS, DISC1, ITGAL, MPG, KLK8, B2M, ID4, ABCB1, CHDH, KLK13, KLHL1, XRCC2, NPPA, ABI1, KHDC3L,
AGR2, BECN1, LGALS13, HBB, FCGR2A, CEBPA, CYP11B2, SLC9A3, SOX4, IL17F, FOLR1, CYP1A1, GSC, GSTM1, SRD5A2, GNMT, SGCE, TNFSF13B, PFDN6, SNCA, SLC2A4, SPP1, FAAH, CYP19A1, LHCGR,
DNAAF10, KLF17, PLK2, PSMA6, CFH, EGR1, ITLN1, GATA3, DAPK1, PSMB5, PROP1, USP7, SERPINA12, IL16, PLAT, GALR2, ATP1A2, ACP5, CYP2E1, LRRK2, MUCL1, ARID1B, PTCH1, LYVE1, MYH8,
APOA1, FGF23, YBX3, RARRES2, PDRG1, RBM3, PKD1L3, CRYGB, IL4, CDKN1B, LGALS3BP, SV2A, BMPR2, TIMP1, CHGA, TP53I11, TNFRSF18, MUC5AC, PRF1, LPL, NR3C1, ING1, DUSP29, HNF4A, MMP13,
FCRL3, SMAD4, A2M, HRH3, RPS14, SLC16A9, CTNNBL1, APC, GLI1, CYP1B1, CD247, ADRA2B, FUS, P2RY14, POLI, TP73, SPARC, CA6, ENTPD1, MMP9, OSM, NTNG2, GARS1, TPH1, ERAP1,
CLU, CTLA4, PRLR, FCGRT, THBD, RNASET2, STK11, HTT, ABCD2, TNFSF12, MPP1, NTS, MEFV, VEGFC, IL2RA, CXCR4, PLG, CYP2D6, FOXJ1, NPM1, CASP4, MFGE8, UBE2D1, XPC, CLRN1,
APOA5, CCR5, CCHCR1, RPE65, NPC1, SELPLG, TFRC, RUMY2, TBC1D20, NEFM, C5AR1, SLCO1C1, ECH1, CRP, CHEK1, DAXX, UMOD, CYP2C9, PON1, SPATA19, UCP3, PRL, GNRH1, CA9, KCNN2,
ALK, KLF12, SPTBN1, REM2, CBLIF, PAX3, TRIB1, ETV6, MBL2, GABRB3, CASP14, ABCA2, ADCYAP1, CS, ZNF521, CREBZF, ATG4B, BNC2, SPARCL1, HSD17B1, SKIL, EIF2AK2, HBP1, PARK7, PAK1,
VWF, SCN1A, TRAF6, IRGM, TIMP2, NR2C2, CDK6, ACE2, PDCD1, CBFA2T3, SLC6A2, ANGPTL4, CDK5, ZEB2, HLA-DQA1, UCP1, ZEB1, MIR320B1, ATXN2, FLT4, PDGFRA, MUC16, CDH1, MFN2, DRD5,
SLC2A1, GSK3B, MEN1, GATA5, REN, ARID3B, DLC1, LAMA1, GP6, NEFL, IL4R, FANCA, RETN, BARD1, TP53AIP1, FGF1, SERPINE2, G6PC1, CSF3R, GRB10, TRPS1, GNL3, DRD4, APOL1, MMP14,
CA2, AMY1A, PRKD1, DYSF, INPPL1, DMP1, HLA-C, PECAM1, POLH, SCN4A, LIMK1, AHSG, G6PD, EIF4E, TEX101, EMSY, SALL4, KMT2A, TSPY1, CASP10, PIH1D1, IAPP, HSPA1A, TH, SLPI,
IL18, OXTR, NR3C2, KIF17, NTRK1, PMM2, P2RY6, BACE1, IFNB1, MAPK14, CTSS, NRCAM, KCNJ3, P3H2, CHRNG, TGFBR2, NOS1, CBL, RXRA, BDNF, PITX2, NPPB, GSTO1, CDKN1A, PCM1,
XIST, ESR2, ABCC3, MSN, GNB3, ARID5B, IL21R, WNT5A, PTBP1, ADORA2A, EZR, PLAC1, IRF4, GUCY2D, UHMK1, PTGS2, LIN28B, C4B, EFEMP1, NRP2, SOX9, ESRRA, FGFR1, TYMS, AR,
STH, TMSB4X, MCM10, TMEM67, CXCL16, ALX4, KIR3DL2, SLC17A8, LAMA3, HSD17B4, HSPA9, HNF1A, CCKAR, MIF, ERBB3, ABCC4, MECOM, FCMR, PLA2G5, FOXO1, MT-CO1, AQP1, LSAMP, ELANE, GLS2,
VKORC1, PKM, PRSS50, MIR133A1, CYP2A6, ATP6AP2, PTH, URI1, MTNR1B, TNFRSF10A, SLC22A16
